Curated Gene Ontology annotations of one organism
Evidence codes: IPI physical interaction; ISS sequence or structural similarity

Golgi membrane (cellular component, GO:0000139)
- ATG9 (Autophagy-related protein 9): located in, ISS

Knl1/Spc105 complex (cellular component, GO:0180019)
- KRE28 (Outer kinetochore KNL1 complex subunit KRE28): part of, ISS

chromosome (cellular component, GO:0005694)
- SET5 (Histone-lysine N-methyltransferase SET5): located in, ISS

cytoplasm (cellular component, GO:0005737)
- TDA2 (Topoisomerase I damage affected protein 2): located in, ISS
- SFH5 (Phosphatidylinositol transfer protein SFH5): located in, ISS
- ATG13 (Autophagy-related protein 13): located in, ISS
- Kpol_1039p41 (Leucine aminopeptidase 2): located in, ISS
- IML2 (Inclusion body clearance protein IML2): located in, ISS
- ATG1 (Serine/threonine-protein kinase atg1): located in, ISS
- DUS3 (tRNA-dihydrouridine(47) synthase [NAD(P)(+)]): located in, ISS
- ATG26 (Sterol 3-beta-glucosyltransferase): located in, ISS
- ATG4 (Probable cysteine protease ATG4): located in, ISS
- SET5: located in, ISS
- CDC123 (Translation initiation factor eIF2 assembly protein): located in, ISS
- SHE2 (SWI5-dependent HO expression protein 2): located in, ISS
- YAE1 (Protein YAE1): located in, ISS

cytoplasmic vesicle membrane (cellular component, GO:0030659)
- ATG9: located in, ISS

cytosol (cellular component, GO:0005829)
- NCS6 (Cytoplasmic tRNA 2-thiolation protein 1): located in, ISS
- NCS2 (Cytoplasmic tRNA 2-thiolation protein 2): located in, ISS

endoplasmic reticulum membrane (cellular component, GO:0005789)
- ATG9: located in, ISS
- ATG2 (Autophagy-related protein 2): located in, ISS
- SFH5: located in, ISS

endosome membrane (cellular component, GO:0010008)
- YPT35 (Endosomal/vacuolar adapter protein YPT35): located in, ISS

kinetochore (cellular component, GO:0000776)
- KRE28: located in, ISS

membrane (cellular component, GO:0016020)
- ATG26: located in, ISS

mitochondrial inner membrane (cellular component, GO:0005743)
- COB (Cytochrome b): located in, ISS
- INA17 (Inner membrane assembly complex subunit 17): located in, ISS
- COX3 (Cytochrome c oxidase subunit 3): located in, ISS
- COX1 (Cytochrome c oxidase subunit 1): located in, ISS
- COX2 (Cytochrome c oxidase subunit 2): located in, ISS

mitochondrial outer membrane (cellular component, GO:0005741)
- CBR1 (NADH-cytochrome b5 reductase 1): located in, ISS

mitochondrion (cellular component, GO:0005739)
- SHE10 (Outer spore wall assembly protein SHE10): located in, ISS
- CCM1 (Mitochondrial 15S rRNA processing factor CCM1): located in, ISS

nucleus (cellular component, GO:0005634)
- CHL1 (ATP-dependent DNA helicase CHL1): located in, ISS
- RAI1 (Decapping nuclease RAI1): located in, ISS
- Kpol_1039p41: located in, ISS
- IML2: located in, ISS
- MPH1 (ATP-dependent DNA helicase MPH1): located in, ISS
- KRE28: located in, ISS
- DUS3: located in, ISS
- ATG4: located in, ISS
- SET5: located in, ISS
- SHE2: located in, ISS
- YAE1: located in, ISS

phagophore assembly site (cellular component, GO:0000407)
- ATG13: located in, ISS
- ATG4: located in, ISS

phagophore assembly site membrane (cellular component, GO:0034045)
- ATG9: located in, ISS
- ATG2: located in, ISS
- ATG1: located in, ISS
- ATG16 (Autophagy-related protein 16): located in, ISS

vacuolar membrane (cellular component, GO:0005774)
- Kpol_1052p9 (Vacuolar membrane protease): located in, ISS
- VMA7 (V-type proton ATPase subunit F): located in, ISS
- YPT35: located in, ISS
- ATG8 (Autophagy-related protein 8): located in, ISS

vacuolar proton-transporting V-type ATPase, V1 domain (cellular component, GO:0000221)
- VMA7: part of, ISS

3'-5' DNA helicase activity (molecular function, GO:0043138)
- MPH1: enables, ISS

5'-3' DNA helicase activity (molecular function, GO:0043139)
- CHL1: enables, ISS

ATP binding (molecular function, GO:0005524)
- CDC123: enables, ISS

ATP hydrolysis activity (molecular function, GO:0016887)
- RRP3 (ATP-dependent rRNA helicase RRP3): enables, ISS
- CHL1: enables, ISS
- SPB4 (ATP-dependent rRNA helicase SPB4): enables, ISS
- MPH1: enables, ISS
- INO80 (Chromatin-remodeling ATPase INO80): enables, ISS

NADH dehydrogenase activity (molecular function, GO:0003954)
- CBR1: enables, ISS

RNA NAD+-cap (NAD+-forming) hydrolase activity (molecular function, GO:0110152)
- RAI1: enables, ISS

aminopeptidase activity (molecular function, GO:0004177)
- Kpol_1039p41: enables, ISS

cytochrome-b5 reductase activity, acting on NAD(P)H (molecular function, GO:0004128)
- CBR1: enables, ISS

cytochrome-b5 reductase activity, acting on NADH (molecular function, GO:0090524)
- CBR1: enables, ISS

cytochrome-c oxidase activity (molecular function, GO:0004129)
- COX3: enables, ISS
- COX1: enables, ISS
- COX2: enables, ISS

epoxide hydrolase activity (molecular function, GO:0004301)
- Kpol_1039p41: enables, ISS

histone methyltransferase activity (molecular function, GO:0042054)
- SET5: enables, ISS

identical protein binding (molecular function, GO:0042802)
- Kpol_455p11 (RNase III domain-containing protein): enables, IPI with UniProtKB:A7TR32 PMID:21784247

iron-sulfur cluster binding (molecular function, GO:0051536)
- NAR1 (Cytosolic Fe-S cluster assembly factor NAR1): enables, ISS

mRNA dihydrouridine synthase activity (molecular function, GO:0106414)
- DUS3: enables, ISS

magnesium ion binding (molecular function, GO:0000287)
- CDC123: enables, ISS

protein binding (molecular function, GO:0005515)
- Kpol_1061p54 (RING-type domain-containing protein): enables, IPI with UniProtKB:P16892 PMID:23953117

protein folding chaperone (molecular function, GO:0044183)
- CDC123: enables, ISS

protein serine kinase activity (molecular function, GO:0106310)
- ATG1: enables, ISS

protein-macromolecule adaptor activity (molecular function, GO:0030674)
- YPT35: enables, ISS

sterol 3-beta-glucosyltransferase activity (molecular function, GO:0016906)
- ATG26: enables, ISS

tRNA binding (molecular function, GO:0000049)
- NCS6: enables, ISS

zinc ion binding (molecular function, GO:0008270)
- Kpol_1039p41: enables, ISS

eukaryotic translation initiation factor 2 complex assembly (biological process, GO:1905143)
- CDC123: involved in, ISS

homologous chromosome orientation in meiotic metaphase I (biological process, GO:0031619)
- KRE28: involved in, ISS

iron-sulfur cluster assembly (biological process, GO:0016226)
- NAR1: involved in, ISS

peptide catabolic process (biological process, GO:0043171)
- Kpol_1039p41: involved in, ISS

protein histidyl modification to diphthamide (biological process, GO:0017183)
- CBR1: involved in, ISS

protein localization to membrane (biological process, GO:0072657)
- YPT35: involved in, ISS

protein maturation (biological process, GO:0051604)
- YAE1: involved in, ISS

regulation of meiosis I spindle assembly checkpoint (biological process, GO:1905325)
- KRE28: involved in, ISS

tRNA thio-modification (biological process, GO:0034227)
- NCS6: involved in, ISS
- NCS2: involved in, ISS

tRNA wobble base 5-methoxycarbonylmethyl-2-thiouridinylation (biological process, GO:0002926)
- CBR1: involved in, ISS

tRNA wobble uridine modification (biological process, GO:0002098)
- NCS6: involved in, ISS
- NCS2: involved in, ISS

Organism: Vanderwaltozyma polyspora DSM 70294
